Organism: Homo sapiens
Source: Human Phenotype Ontology gene annotations

Genes with this phenotype in their diseases (2):
- PRG4 (proteoglycan 4): camptodactyly-arthropathy-coxa vara-pericarditis syndrome (OMIM:208250)
- PLD4 (phospholipase D family member 4): Systemic Lupus Erythematosus 18 (OMIM:621369, 1/1)

Phenotype: Generalized morning stiffness
A sensation of stiffness in the joints that occurs following waking up in the morning.
Identifier: HP:0005197
Synonyms: Generalised morning stiffness
Parent terms: is a Joint stiffness
